Organism: Homo sapiens
Source: Harmonizome dataset GO Biological Process Annotations 2025
Set type: biological process
Association: gene-biological process associations from curated gene annotations
Measurement: association by literature curation

Genes (77):
- DOCK8 (dedicator of cytokinesis 8)
- MYO9B (myosin IXB)
- CCDC125 (coiled-coil domain containing 125)
- ARHGEF2 (Rho/Rac guanine nucleotide exchange factor 2)
- ARHGDIB (Rho GDP dissociation inhibitor beta)
- EPS8L2 (EPS8 signaling adaptor L2)
- FERMT2 (FERM domain containing kindlin 2)
- BCR (BCR activator of RhoGEF and GTPase)
- STMN1 (stathmin 1)
- FLCN (folliculin)
- STARD8 (StAR related lipid transfer domain containing 8)
- ARRB1 (arrestin beta 1)
- ADGRG1 (adhesion G protein-coupled receptor G1)
- ARHGAP30 (Rho GTPase activating protein 30)
- RIPOR2 (RHO family interacting cell polarization regulator 2)
- ABCA1 (ATP binding cassette subfamily A member 1)
- COL3A1 (collagen type III alpha 1 chain)
- GPR55 (G protein-coupled receptor 55)
- APOE (apolipoprotein E)
- HEG1 (heart development protein with EGF like domains 1)
- RASIP1 (Ras interacting protein 1)
- EPS8L1 (EPS8 signaling adaptor L1)
- PDCD10 (programmed cell death 10)
- DOCK10 (dedicator of cytokinesis 10)
- SEMA4D (semaphorin 4D)
- DOCK7 (dedicator of cytokinesis 7)
- LPAR1 (lysophosphatidic acid receptor 1)
- F2RL1 (F2R like trypsin receptor 1)
- SCAI (suppressor of cancer cell invasion)
- EPS8 (EGFR pathway substrate 8, signaling adaptor)
- RNASE1 (ribonuclease A family member 1, pancreatic)
- RIT2 (Ras like without CAAX 2)
- ABL2 (ABL proto-oncogene 2, non-receptor tyrosine kinase)
- KCTD13 (potassium channel tetramerization domain containing 13)
- ABL1 (ABL proto-oncogene 1, non-receptor tyrosine kinase)
- SLTM (SAFB like transcription modulator)
- PRAG1 (PEAK1 related, kinase-activating pseudokinase 1)
- KCTD10 (potassium channel tetramerization domain containing 10)
- OPHN1 (oligophrenin 1)
- ERBB2 (erb-b2 receptor tyrosine kinase 2)
- GPR4 (G protein-coupled receptor 4)
- DOCK11 (dedicator of cytokinesis 11)
- CSNK1A1 (casein kinase 1 alpha 1)
- APOA1 (apolipoprotein A1)
- ABRA (actin binding Rho activating protein)
- CUL3 (cullin 3)
- ARHGEF18 (Rho/Rac guanine nucleotide exchange factor 18)
- REPS1 (RALBP1 associated Eps domain containing 1)
- STARD13 (StAR related lipid transfer domain containing 13)
- F2R (coagulation factor II thrombin receptor)
- PRPF38B (pre-mRNA processing factor 38B)
- PLXNB1 (plexin B1)
- FXR1 (FMR1 autosomal homolog 1)
- APOC3 (apolipoprotein C3)
- TEK (TEK receptor tyrosine kinase)
- KANK2 (KN motif and ankyrin repeat domains 2)
- ITGA3 (integrin subunit alpha 3)
- ROBO1 (roundabout guidance receptor 1)
- ARHGDIA (Rho GDP dissociation inhibitor alpha)
- EPS8L3 (EPS8 signaling adaptor L3)
- AKAP13 (A-kinase anchoring protein 13)
- KANK1 (KN motif and ankyrin repeat domains 1)
- RTN4R (reticulon 4 receptor)
- F11R (F11 receptor)
- RIPOR1 (RHO family interacting cell polarization regulator 1)
- DOCK9 (dedicator of cytokinesis 9)
- RNASE3 (ribonuclease A family member 3)
- ARHGEF28 (Rho guanine nucleotide exchange factor 28)
- ARHGAP35 (Rho GTPase activating protein 35)
- SYNPO2L (synaptopodin 2 like)
- TNFAIP1 (TNF alpha induced protein 1)
- MYOC (myocilin)
- ARHGEF3 (Rho guanine nucleotide exchange factor 3)
- NRP1 (neuropilin 1)
- DOCK6 (dedicator of cytokinesis 6)
- MCF2L (MCF.2 cell line derived transforming sequence like)
- DLC1 (DLC1 Rho GTPase activating protein)

Gene set: regulation of Rho protein signal transduction
Any process that modulates the frequency, rate or extent of Rho protein signal transduction. (Gene Ontology, GO_0035023)
Link: http://amigo.geneontology.org/amigo/term/GO:0035023
